# formate catabolic process

Organism: Candida albicans SC5314
Source: Gene Ontology annotations
Aspect: biological process
Evidence codes: IMP mutant phenotype

The chemical reactions and pathways resulting in the breakdown of formate, also known as methanoate, the anion HCOO- derived from methanoic (formic) acid.

Genes annotated directly (2):
- CAALFM_C503770CA (uncharacterized protein): acts upstream of or within, IMP PMID:40854125
- FDH1 (formate dehydrogenase (NAD+)): acts upstream of or within, IMP PMID:40854125

Identifier: GO:0042183
Synonyms: formate breakdown; formate catabolism; formate degradation; formic acid catabolic process; formic acid catabolism
Parent terms: is a formate metabolic process; is a monocarboxylic acid catabolic process
